Gene list: endodeoxyribonuclease activity, producing 5'-phosphomonoesters
Species: Homo sapiens
Database: Harmonizome dataset GO Molecular Function Annotations 2025
Description: Catalysis of the hydrolysis of ester linkages within deoxyribonucleic acids by creating internal breaks to yield 5'-phosphomonoesters. (Gene Ontology, GO_0016888)
Link: http://amigo.geneontology.org/amigo/term/GO:0016888
Set type: molecular function
Association: gene-molecular function associations from curated gene annotations
Measurement: association by literature curation

Genes (13):
- DNASE1L1 (deoxyribonuclease 1 like 1)
- FEN1 (flap structure-specific endonuclease 1)
- GEN1 (GEN1 structure-specific endonuclease)
- DNA2 (DNA replication helicase/nuclease 2)
- DNASE1L3 (deoxyribonuclease 1L3)
- DNASE1 (deoxyribonuclease 1)
- DNASE1L2 (deoxyribonuclease 1 like 2)
- DICER1 (dicer 1, ribonuclease III)
- EXO1 (exonuclease 1)
- FAN1 (FANCD2 and FANCI associated nuclease 1)
- APEX1 (apurinic/apyrimidinic endodeoxyribonuclease 1)
- ENDOV (endonuclease V)
- SLX1A (structure-specific endonuclease subunit SLX1A)
